Phenotype: bursa morphology variant
Species: Caenorhabditis elegans
Database: WormBase phenotype annotations
Description: Any variation in the form, structure or composition of the adult male tail including the lateral fan and rays compared to control.
Identifier: WBPhenotype:0000342
Parent terms: is a male tail morphology variant
Child terms with annotated genes: bursa elongated (1); bursa swollen (17)

Genes whose perturbation gives this phenotype (8):
- adt-1 (A disintegrin and metalloproteinase with thrombospondin motifs adt-1;Peptidase M12B domain-containing protein): (allele) WBPaper00005189
- egl-2 (Potassium voltage-gated channel protein eag): (allele) WB:WBVar00089679
- let-23 (Receptor tyrosine-protein kinase let-23;receptor protein-tyrosine kinase): (allele) WBPaper00002375
- lon-1 (Protein lon-1;SCP domain-containing protein): (allele) WB:WBVar00143019
- rnt-1 (Runt-related transcription factor rnt-1): (allele) WB:WBVar00143855
- unc-53 (Adapter protein unc-53;Calponin-homology (CH) domain-containing protein): (allele) WB:WBVar00143183
- unc-62 (Homeobox protein unc-62): (allele) WB:WBVar00143365
- vab-3 (Paired box protein 6 homolog): (allele) WBPaper00000214

Further genes annotated to more specific terms (18):
- smg-3 (MIF4G domain-containing protein)
- smg-5 (PIN domain-containing protein)
- mab-8
- unc-100
- smg-6 (PIN domain-containing protein;PINc domain-containing protein)
- mab-10 (NAB transcription cofactor mab-10)
- egl-27 (Egg-laying defective protein 27;GATA-type domain-containing protein)
- smg-1 (Serine/threonine-protein kinase smg-1)
- lon-2 (LONg)
- egl-26 (Egg-laying defective protein 26)
- smg-2 (Regulator of nonsense transcripts 1)
- vab-9 (Transmembrane protein 47)
- mab-4
- mab-12
- mab-23 (DM domain-containing protein mab-23)
- mab-6
- mab-25
- smg-4 (UPF3 domain-containing protein)
